Organism: Saccharomyces cerevisiae S288C
Source: Alliance of Genome Resources disease annotations
Evidence codes: IEA electronic annotation

Associated genes (1):
- OXR1 (Oxr1p): implicated via orthology, IEA based on OXR1 (Hsa), mtd (Dme)

Disease: cerebellar hyplasia/atrophy, epilepsy, and global developmental delay
A syndrome with a cerebellar malformation as a major feature characterized by cerebellar hypoplasia, bilateral retinal pigmentary changes, intellectual disability that can range from mild to moderate and pronounced language development delay. It presents with early developmental delay, central and peripheral non-progressive visual impairment or asymptomatic retinal changes, hypotonia, non-progressive ataxia and nystagmus.
Identifier: DOID:0070339
Synonyms: ISOLATED CEREBELLAR HYPOPLASIA/AGENESIS; OXR1-RELATED CONDITION
Parent terms: is a cerebellar hypoplasia; is a syndrome
